TG(14:1(9Z)/18:3(9Z,12Z,15Z)/24:1(15Z))
Homo sapiens, Harmonizome dataset HMDB Metabolites of Enzymes

Link: http://www.hmdb.ca/metabolites/HMDB48260
Set type: metabolite
Association: protein-metabolite associations by manual literature curation
Measurement: association by literature curation

Genes (34):
APOA1, APOA4, APOA5, APOB, APOC3, APOE, CD36, CEL, CES1, CETP, CPT1A, CPT1B, CPT2, DGAT1, DGAT2, LIPA, LIPC, LIPE, LIPF, LIPG, LPL, MGLL, MOGAT1, MOGAT2, MOGAT3,
MTTP, P4HB, PLB1, PNLIP, PNLIPRP1, PNLIPRP2, PNPLA3, PNPLA4, SLC27A1
